# regulation of potassium ion transmembrane transport

Organism: Canis lupus familiaris
Source: Gene Ontology annotations
Aspect: biological process
Evidence codes: IBA biological aspect of ancestor; IEA electronic annotation

Any process that modulates the frequency, rate or extent of potassium ion transmembrane transport.

Genes annotated directly: involved in, IEA (14):
- KCNH2 (potassium voltage-gated channel subfamily H member 2)
- KCNIP1 (potassium voltage-gated channel interacting protein 1)
- CACNA1D (calcium voltage-gated channel subunit alpha1 D)
- KCNS1 (potassium voltage-gated channel modifier subfamily S member 1)
- KCNE5 (potassium voltage-gated channel subfamily E regulatory subunit 5)
- KCNS2 (potassium voltage-gated channel modifier subfamily S member 2)
- DPP6 (dipeptidyl peptidase like 6)
- KCNG4 (potassium voltage-gated channel modifier subfamily G member 4)
- KCNIP4 (potassium voltage-gated channel interacting protein 4)
- KCNAB1 (potassium voltage-gated channel subfamily A regulatory beta subunit 1)
- GNB2 (G protein subunit beta 2)
- KCNE2 (potassium voltage-gated channel subfamily E regulatory subunit 2)
- KCNAB2 (potassium voltage-gated channel subfamily A regulatory beta subunit 2)
- KCNG3 (potassium voltage-gated channel modifier subfamily G member 3)

Genes annotated directly: involved in, IBA; IEA (4):
DPP10, KCNAB3, KCNIP2, KCNIP3

Further genes annotated to more specific terms (12):
- AKAP6 (A-kinase anchoring protein 6)
- AMIGO1 (adhesion molecule with Ig like domain 1)
- ATP1B1 (ATPase Na+/K+ transporting subunit beta 1)
- CAV1 (caveolin 1)
- DLG1 (discs large MAGUK scaffold protein 1)
- KCNE3 (potassium voltage-gated channel subfamily E regulatory subunit 3)
- KCNQ1 (potassium voltage-gated channel subfamily Q member 1)
- NEDD4 (NEDD4 E3 ubiquitin protein ligase)
- NEDD4L (NEDD4 like E3 ubiquitin protein ligase)
- WNK1 (WNK lysine deficient protein kinase 1)
- WNK2 (WNK lysine deficient protein kinase 2)
- WNK4 (WNK lysine deficient protein kinase 4)

Identifier: GO:1901379
Synonyms: regulation of potassium ion membrane transport
Parent terms: is a regulation of potassium ion transport; is a regulation of monoatomic cation transmembrane transport
Regulates: regulates potassium ion transmembrane transport
Child terms with annotated genes: negative regulation of potassium ion transmembrane transport (6); positive regulation of potassium ion transmembrane transport (10); regulation of potassium ion import (5); regulation of potassium ion export across plasma membrane (8)
